# Snai1 (snail family zinc finger 1)

Organism: Mus musculus
Source: ChIP-Atlas target genes
Method: ChIP-seq peaks within 1 kb of the transcription start site, averaged over public experiments; at most 1,000 genes are listed

Genes ranked by mean peak score (1000):
Fam53c Kat6a Cyb5r4 Ctnnb1 Alg1 Peli1 Taf13 Csrnp2 Hibadh Acer3 Caprin2 Paip2b Slc9a1 Dtd2 Rnf38 Gtf2b Tfrc P4ha1 Por Hif1a Bdnf Rdm1 Sirt1 Tor1b Spg11
Arl15 Sec61a2 Srsf7 Eapp Npas4 Glul Stmn1 Osgin1 Ccnb1 Cep85 Slc25a4 Map2k1 Lrp11 Swap70 Gga2 Lsm14a Arid5a Rnd1 Rfk Plag1 Gm9949 Diablo Adrb2 Paxip1 Degs1
Taf4 Zdhhc3 Exosc7 Primpol Casp3 Slc25a15 Mad2l1bp Rnf146 Zfp568 Hbegf Asph Btg2 Abraxas1 Ccdc88a Morc2a Nedd9 Arl4d Alas1 Zbtb9 Nt5dc3 Rnaset2b Lrch3 Cd2ap Tra2a Appl1
Eif3j2 Eif3j1 Slc25a3 Cox5a Zfand5 Rp9 Calm1 Arrdc2 Adpgk Tob2 Med21 Atf3 Tex30 Clic4 Slc29a3 Cat Ahctf1 Frmd6 Dlc1 Slc18a1 Atp6v1b2 4921524J17Rik Plk2 Col18a1 Arl6ip1
Slc66a1 Akr7a5 Inpp5k Susd6 Man1a Ctsh Calm2 Fh1 H2-K1 Glce Rnf34 Dhx9 Sfpq Gpat4 Fdxr Rhbdd2 Pnp Cx3cl1 Eef1akmt1 Ppp1r8 Nabp1 Slbp Selenow Mrpl15 Prnp
Prn Rrn3 Stau1 Crlf3 Hspa5 Sdc4 Actn4 Smad4 Aacs Uros Bccip Baiap2 Smc6 Saxo6 Gen1 Impdh2 Oat Id4 Hsp90aa1 Zfp438 Tti2 Ankrd11 Sack1d Aplp2 Napa
Gcsh Tmem181a Ier5 Gadd45a Arc Bsg Mphosph9 Marchf3 Mtrfr Utp14b Scrt1 Rps20 Acsl3 Tnrc6c Zbtb21 Tsc22d2 Tpmt Sod2 Kdm1b Vcpip1 Zfp346 Bltp1 Sap130 BC005537 Tob1
Tnfrsf1b Dnajb9 Map3k6 Jcad Acot9 Pitpnc1 Cotl1 Trappc8 Selenot Odad4 Mat2a Clcc1 Cd164 Arih1 Ube2a Fbxl13 Dgcr2 Cpt2 Armc10 Adam10 Rab22a Bcor Ifrd1 Tmed9 Dynll1
Rgl1 Rab3gap1 Arpc5 Garem1 Cers5 Mtch2 Pttg1ip Prdx1 2410002F23Rik Fnbp1l Cdk10 Rap1gds1 Mak16 Gtf3c6 Tubb2a Fasn Shisa5 Yif1a Rplp0 Mpzl1 Cenpt Celsr3 Calr Topbp1 Pik3r1
Ldha Rpl3 Ndufb8 Wasf1 Slc30a9 Cdc40 Ulk1 Prmt7 Apc Dennd6a Faim Bach1 Dexi Mylip Egln3 Snrpa1 Mgat1 Ncoa3 Kifbp Chka Myo6 Iffo2 B2m Stk4 Alms1
Pkd1 Cep250 Plau Nrdc Ss18 Hsf1 Exo5 Bop1 Slc4a7 Sgf29 Pdlim5 Irf1 Usp8 Tmed4 Abhd17a Rfwd3 Lbh Rb1cc1 Opn3 Slc16a1 Nfkbiz Cdc42 Zfand1 Hacd2 Pcyox1
Nufip2 Haus1 Atp5f1a Ube2h Epha2 Eps15l1 Zfp770 Stk17b Zdhhc6 Vti1a Rras2 Il6st Tmco1 Thbs1 Rab33b Pdia6 Slc1a5 Net1 Htt Psmg1 Nectin3 Qtman Mtr Exoc6b Tubgcp5
Rtn4 Poldip3 Mcl1 Dnajc10 Bzw2 Ankmy2 Cadm1 Tmem80 Pon2 Mob4 Deaf1 Arhgap19 Tsga10 Pitrm1 Magi3 Sptan1 Bin1 Cpsf6 Adprh Sergef Sdc2 Fzd5 Rint1 Nop58 Klf2
Gspt1 Tmem126b Sephs2 Ppm1b Dglucy Trmo Nsun6 Arl5b Taf6 Insig1 Fn1 Fgfr1 Cnpy4 Pomp Tsg101 Skp1 Elp6 Zfp963 Vcl Pitpnb Mpc2 Hmgb1 H4c3 Dcaf6 Clk4
BC049762 Prmt9 Napepld Tsc22d1 Tmem39a Akap1 Hs3st1 Acly Sri Shoc2 Pbld2 Nfkbia Hnrnph3 Hnrnpab Bbip1 Cep15 Atp5mc1 Sparc Rnaset2a Polg2 Crot Tmem175 Nisch Nfe2l2 Gak
Pik3r3 Immt Ddit4 Sub1 Abhd10 Cfap97 Dpy19l4 Rabgap1 Metap1 Laptm4b Hmox2 Fzd7 Fus H13 Tamalin Arhgap29 Rpusd4 Jpt1 Gadd45g Sir2l1 Ephb3 Btg1 Sin3b Fam53a Tango6
Large1 Hmgcr Tpcn1 Drc10 Styxl1 Mtf2 Mdh2 Hycc1 Ermp1 Rnf10 Hars2 Hars1 Eif4ebp2 Tkt Gbe1 Ppp3ca Sigmar1 Nars1 Vegfa Il17rd Gsto1 Bmpr2 Rsrp1 Eif2b3 Itsn1
Ern1 Cryzl1 Pomgnt1 Atp6v0c Sspn Nherf1 Polr2f 1700088E04Rik Tdp1 Ropn1l Ptpa Ndufa2 Klhl22 Ik Fbxl21 Crat Akap13 Tra2b Gnpat Fsaf1 Esyt2 H3f3a Ssbp1 Mapkbp1 Gopc
Rnaseh1 Prdx6 Usp25 Trim33 Tgoln2 Tgoln1 Rbm33 Capza2 Tuba1a Dstn Taf1d Srsf2 Mfsd11 Bkgd Arrdc3 Tmem209 Ssmem1 Rrp1b Cdkn1a Bbs2 Jtb Snx2 Rnmt Rc3h1 Polr2a
Nt5c3b Klhl10 Mims1 Usp47 Ppm1g Lypla1 Idh3a Eif4g2 Rprd1a Pikfyve Npm1 Idh1 Ywhag Farsa Add3 Bloc1s2 Sertad2 Nudcd1 Mbtps1 Gspt2 Eny2 Ddx11 Ctbs Nfil3 Etv3
Sipa1 Arpc1b Ube2t Rgs16 Slc5a3 Pisd Nsfl1c Mrps6 Tbc1d20 Rpl21 Vamp1 Ppa1 Dgat1 Pgrmc2 Pdlim7 Atg16l2 Tigar Srsf5 Prr14l Pak2 Khdc4 Errfi1 Tcf4 Dgat2 Supt5
Ddx3x Paip2 Gclc 1810055G02Rik Zfyve16 Ninl Nptn Lmna Plcxd2 Gprin1 Slc26a6 Klhl21 Aldoa Cxcl12 Serpine1 Smap2 Sc5d Polk Hnrnpa2b1 Cert1 Cbx3 Zfp146 Pnrc1 Lrrc28 Fabp5
Arrdc1 Xrra1 Tuba4a Spcs2 Nfe2l1 Tnc Rap1b Psmd8 Hspa8 Hpcal1 H2-L H2-D1 Aldh3a2 Zyx Pstk Mtfmt Acadm Urgcp Sel1l Pip4k2a Rps26 Ndufc1 Jade3 Ints6 Gstp1
Zfp964 Pts Gorasp2 Glra1 Slc2a1 Sgo1 Rmnd1 Polr2d Ccdc43 Dcph1 Nrbp1 Irs2 Dnaja1 Ankrd10 Vma12 Ppib Poldip2 Itm2b Cutc Cox15 Togaram1 Klhl28 Tmem116 Fam204a Erp29
Cog2 Acad12 H4c11 Ctsb Stxbp3 Mapkapk2 Golga1 Dennd10 Ddx5 Cep95 Nr4a1 Ccnd2 Taf5 Uspl1 Tpm1 Rgs2 Fubp1 Dnajb4 Wdr74 Rpl36al Nxf1 Mgat2 Cdk8 Adss Ppme1
Itga5 Fbxw11 C2cd3 Washc4 Ubn1 Tubd1 Trim23 Trappc13 Simc1 Shld3 Rps6kb1 Klhl20 Ints13 Glyr1 Fgfr1op2 Zbtb44 Slc25a30 P4hb Ankrd37 9530068E07Rik Fpgs Ahdc1 Abcd4 Eci1 Stard5
Plpp1 Galnt18 Fyn Stmp1 Wdr75 Tmem132a Rraga Jun Sertad1 Mtarc2 Ece1 Tmem87b Phip Esyt1 Mrpl28 Dtx2 Bcl2l13 Usp42 Rps6ka5 Msh2 Atp7b Alg11 AW549877 Zfp267 Ppp3r1
Pms1 Ormdl1 Asb7 H2ax Gm9222 Gm27021 Emc8 Cox4i1 Uqcrh Ndufb5 Mrpl47 Lrrc41 Kpna4 Wdr70 Wdhd1 Socs4 Mapk14 Klhl18 Kif9 Herc4 Gtf2a1 Gls Ccnl1 Zfp697 R3hdm4
Marcksl1 Kiss1r Hdhd5 Fam107b Cdan1 Wsb1 Ttc17 Tex14 Tagap1 Shld2 Pim1 Lrrc1 Glud1 Btaf1 Rfxap Mfap1b Iah1 Dync1h1 Ube2s Uba6 Ikbip Apaf1 Tm2d1 Pnpla7 Mrpl41
Cycs Cul3 Ccdc107 Pten Sesn2 Mesd Dera Smtn Pgrmc1 Kank2 Hspa12a Eno4 Pak1 Zc3h6 Txnl1 Spry4 Rcl1 Ndufa6 Ylpm1 Sntb2 Pacc1 Map1lc3b Mims2 Chst12 Ccser2
Slc27a4 Serinc3 Rwdd2a Pgm3 Oxsm Ngly1 Lrig1 Itpr1 Elavl1 Syne2 Slc3a2 Smim12 Serf2 Selenoi Sec61a1 Pold2 Paf1 Med29 Zfp638 Tmem170 Ndufs2 Map3k2 Iqcc Alyref2 Srp68
Snip1 Dnali1 Ccnc Abi1 Trim25 Ptges3 Psmd7 Cep43 Zfp664 Pcna Etfrf1 Ccdc92 Dnai7 Atad2 Acbd3 Tdp2 Acot13 Aasdh Sco1 Far1 Adprm Zfp866 Tasp1 Htra1 Manf
Ifngr1 Rabif Birc2 Appbp2 Uchl5 Tank Sod1 Ro60 Pdcd2 Mocs3 Mib1 Dpm1 Mrpl9 Spryd4 Sde2 Rps21 Ndfip1 Nars2 Pgm2 Mrpl4 Carhsp1 Ube2e1 Rmc1 Naxe Mrps35
Bnip2 Wdr45b Ubqln2 Ccdc171 Tiparp Ksr1 H3c6 Uba2 Smc3 Rpe Phykpl Pax3 Mrps7 Gga3 Fos Sox4 Slc6a8 Osgin2 Tsc1 H2az1 Brd3 Glrx3 Ext1 Ctnna1 Bcl2l11
Slc41a1 Mmadhc Hsp90ab1 Entpd7 Zdhhc16 Trex1 Sumf2 Sec23ip Exosc1 Cog6 Btbd10 Tubb6 Gpc4 Gtf3c1 Katnip Arl4a AU041133 Tmem128 Narf Klhdc1 Edc4 Arfgap1 Plec Ndel1 Klf10
Thop1 Rft1 Mapk8 Fbxl5 Tbc1d5 Sgms1 Lims1 Aqr Serp1 Nes Eif2a Cdk13 Ccnf Bms1 Zfp213 Vamp3 Scfd1 Idi1 Hspa2 Flvcr1 Vps13d Tcp1 Rspry1 Psme3ip1 Mrpl18
Siah1a Nt5e Msmo1 Blmh Tmx1 Lyrm2 Hinfp Ggps1 Fbxo11 Camsap2 Arid4b Anapc11 Alyref Tex261 Spart Abl2 Trmu Arhgef7 Prpf19 Pcif1 Ndufv2 Mia3 Azin1 Unc13a Pum2
Nphp3 Lrch4 Copg1 Cdk17 Zscan25 Rpl38 Kctd18 H4c14 Gpx1 Clpp Atad1 Trap1 Spsb1 Pithd1 Strn Nudt8 Dnajc30 Bud23 Tvp23b Rnd3 Pmf1 Selenof Orc5 Mlf2 Hs2st1
Hps6 1110004F10Rik Rassf5 Phlda1 Mrps18a Ldb1 Focad Uxs1 Tcim Prpf39 Pawr Mis18a Casc3 Fkbp3 Dctpp1 Calu Erbb2 Hgsnat Dpy19l1 Decr1 Xylt2 Ube2v2 Tnfaip2 Snx5 Mgme1
Cplane1 Zc3hav1l Rnf169 Hint1 Txndc17 Ttc7 Slc48a1 Scarb1 Psmg2 Cep76 Ccdc174 4933427D14Rik Prmt5 Gk5 Mrps2 Coa8 Bag5 Amacr Ptpn2 Tnfaip8 Nedd1 Ier3ip1 Mpg Zfp212 Rbl1
